# succinate transmembrane transporter activity

Organism: Macaca mulatta
Source: Gene Ontology annotations
Aspect: molecular function
Evidence codes: IBA biological aspect of ancestor; IEA electronic annotation

Enables the transfer of succinate, the dianion of ethane dicarboxylic acid, from one side of a membrane to the other.

Genes annotated directly (5):
- SLC16A1 (solute carrier family 16 member 1): enables, IEA
- SLC13A2 (solute carrier family 13 member 2): enables, IBA; IEA
- SLC13A3 (solute carrier family 13 member 3): enables, IBA; IEA
- SLC13A5 (solute carrier family 13 member 5): enables, IEA; IBA
- SLC25A10 (solute carrier family 25 member 10): enables, IBA

Identifier: GO:0015141
Parent terms: is a C4-dicarboxylate transmembrane transporter activity
